hsa-miR-4724-5p
Homo sapiens, Harmonizome dataset TargetScan Predicted Nonconserved microRNA Targets

Link: http://www.targetscan.org/cgi-bin/targetscan/vert_70/targetscan.cgi?mirg=hsa-miR-4724-5p
Set type: microRNA
Association: target gene-microRNA associations predicted using nonconserved miRNA seed sequences
Measurement: association by computational motif search

Genes (467):
TBX1, HORMAD1, RS1, BAZ1A, PPM1K, EIF4E, CPE, DDX3Y, AP4E1, FAM110B, DDX6, ZNF606, XRN2, RAB5A, GABRA6, MARCKS, TTI2, FGFBP2, FAIM, ABHD13, LPP, C14orf39, ZCCHC8, CD69, CRISP1,
C11orf97, TM4SF18, LHPP, NUDT11, SACM1L, AFG2A, CAND2, LITAF, ACAD11, LAPTM5, AGL, REG4, PSMD5, ACOT4, MRPS23, ZDBF2, PRKD3, HSP90AA1, MFSD11, KLF11, RPGR, RUNDC1, SLC13A3, POTEA, CHP1,
ESR2, SEMA4D, INTS6, GPRASP1, MRTFB, ZNF17, STATH, LDLRAD3, TMEM64, ACTN2, FSTL1, CTAGE1, BMPR1B, CD300LG, SLC35G2, MSANTD4, CNTNAP3B, CELF4, TSHR, MED20, FSD1L, SOCS5, TENT5D, CCSAP, PELI2,
EIF2B2, SLC12A5, CNTNAP3, AKTIP, ANKRD20A3P, NOP58, PNMA1, GOLGB1, PAN3, RWDD3, STX16, PPP1R14C, CDK20, CSPG4, EPM2AIP1, LRRC40, MEGF10, DEPDC1, DCP2, PF4V1, AFG2B, NFX1, SCAF11, BCL10, ARHGAP5,
RUFY3, MASTL, SNF8, ZKSCAN5, CYBB, TLR4, PPM1E, SPTLC1, C9, URB1, TMEM14EP, AK3, FEZ1, SERPINB9, PPIL1, TMEM44, CDYL, PTGR3, MAPK9, MGAT4C, TAOK3, RAP2A, CCDC68, ASCC1, KLF5,
UQCR11, CYCS, SYNJ2BP-COX16, SYCE1, COX16, ALDH9A1, ZBTB6, ACTC1, ENPP4, PNMA5, CD274, ITGA6, CSNK2A1, CYP11B2, YES1, LTB4R, ZC2HC1A, ABRA, SNRPD3, RELL1, FAU, TBL1XR1, ITGA10, PEX11B, CTXN2,
PHF8, XPNPEP3, SORL1, ATP13A3, CLPX, C12orf76, ZDHHC17, CNTLN, ZFYVE27, AARD, FNTA, EIF1B, DRAM1, RFX5, PCDH11Y, ZNF280D, STC1, TIMM9, NUB1, PDIA3, XKR9, BTAF1, PLD5, GPATCH8, EYS,
GPATCH1, MILR1, CCDC117, IMPA1, DNAH11, ODAD2, RAB28, ATP5F1A, DCLK1, ITPRID2, TAS2R20, NEIL2, DTYMK, ASB11, ZNF80, GCM2, MACF1, METAP2, SLC17A5, ESF1, PAIP1, CRADD, ZFPM1, FANCM, EPB41L5,
GSKIP, GCOM1, TIAM1, RAD51AP1, TBCK, CALN1, SLC6A16, SLF1, ZNF607, H2AZ2, HABP4, ZNF441, C2orf69, NUDT3, RPS10-NUDT3, PHF14, CDV3, SART3, FNBP4, PGD, ACADM, VPS37C, ANKS1B, CUL4A, TXNDC16,
SLC10A7, LDHD, FCMR, PTPRO, MSR1, WBP4, VPS13B, ALDH7A1, ATP8A1, FRMD6, BEND7, USP12, CNTNAP5, GABRA1, COMMD2, OLFM1, HM13, CWF19L2, ATAD1, MXRA7, WASF2, CPAP, S100G, CHTOP, KCNJ15,
KLHL29, CERT1, CERS6, HDAC9, ZNF25, SUB1, STEAP2, AIRE, LMBRD2, ELF2, MOCS3, PRAME, SLC10A1, GLO1, CALD1, MIR1915HG, REEP3, MTMR2, PDLIM1, PTBP3, C5orf22, ASCC3, NUFIP2, LDLRAD4, KLHL28,
C21orf91, PLAG1, TARDBP, RMP64, SPATA31D3, YY1, OPA1, ANKRD34C, EGFR, SLC22A5, RPRD2, MCL1, SPATA31D4, GBP1, GIT2, ENOPH1, CFAP65, CD40LG, IKBKB, KLHL12, MUC2, POGLUT1, PPT1, FXR1, GOLGA6L10,
ST18, THNSL2, HCLS1, FLI1, CHAC2, MAGEB4, COA5, FYTTD1, SPATA2, TJP2, DUSP13B, ACTR8, RRP15, ACP1, ZNF287, TPD52, SPIRE1, WAPL, MRPL22, BMP6, ZNF711, FYN, LEF1, NFIA, SOAT1,
VDAC3, TGFBR3, TUBB1, FUT4, LMOD2, SSR3, FBXO3, ITSN1, KLRG1, NXT2, NAA15, STK38L, RPUSD1, CANT1, ARHGAP29, IL13RA1, NME9, SYNPO2L, RPAP3, NANOS2, LRRC3, SRPRB, SCML2, KCTD12, NFATC1,
RPH3A, GALNT10, OSMR, CFAP58, SMG1, BBS10, DNAJB3P, EEF1AKMT2, IVNS1ABP, GAREM1, PGM2L1, ACAP2, AGO4, PDP2, BEND6, KBTBD8, CFAP97, AHI1, CRISPLD2, CEACAM8, APRG1, DDHD2, DRD5, PRRC1, ELOF1,
ZNF655, PPIE, SLC30A9, CSE1L, PGCKA1, HEPHL1, RYR3, SRP19, STAU2, TENT2, FAR1, ETNK1, PPP1R2, ARHGEF7, RSL1D1, VAMP2, BAALC, PCDH11X, TRA2A, KIAA1549, FTH1, DNAJC3, KAZALD1, ERO1B, USP3,
CTSK, ADRB2, TMEM245, DTNA, DUSP7, SVOP, PNMA2, FOXN2, PPP4R3B, TMED7, LRRC47, DSEL, IFT22, TCF24, SMC1B, SLC12A3, SBF2, CCDC34, CDCP1, YY2, BTBD10, PVALB, PAG1, ALG9, HOXC4,
JMJD4, GPR75-ASB3, FAM199X, RASSF8, ZNF264, MAEA, TPH2, GRIA4, HTRA1, MAP3K9, PLEKHA2, USP9X, PI15, PABIR3, DOCK1, SERPINA11, EPS8L3, YWHAB, HACD3, CEP350, RBM27, QKI, SLC6A6, POF1B, JPH3,
RUFY1, MCMDC2, GTF2E2, LDLR, ATP6V0A4, C9orf72, CNOT6L, VAMP7, ABCC4, FAM168B, FST, ADARB2, CHERP, NRG3, MYOZ3, ATP1B3, GCC1
